Organism: Mus musculus
Source: TransmiR v3, ChIP-seq

Level 1: binding at a predicted promoter (105):
mmu-mir-3473d mmu-mir-12182 mmu-let-7g mmu-mir-12193 mmu-mir-292b mmu-mir-3073b mmu-mir-6397 mmu-mir-30c-1 mmu-mir-7664 mmu-mir-5615-1 mmu-mir-6993 mmu-mir-1934 mmu-mir-695 mmu-mir-1932 mmu-mir-3473c mmu-mir-3076 mmu-mir-12188 mmu-mir-7093 mmu-mir-1950 mmu-mir-5104b mmu-mir-6405 mmu-mir-615 mmu-mir-331 mmu-mir-1970c mmu-mir-3473e
mmu-mir-6961 mmu-mir-106b mmu-mir-6930 mmu-mir-26a-1 mmu-mir-12180 mmu-mir-30e mmu-mir-7022 mmu-mir-290b mmu-mir-6409 mmu-mir-7235 mmu-mir-484 mmu-mir-146b mmu-mir-93 mmu-mir-6374 mmu-mir-7684 mmu-mir-12186 mmu-mir-1902 mmu-mir-6392 mmu-mir-688 mmu-mir-7212 mmu-mir-7658 mmu-mir-2861 mmu-mir-7058 mmu-mir-7085 mmu-mir-1901
mmu-mir-7673 mmu-mir-1927 mmu-mir-7001 mmu-mir-7012 mmu-mir-6935 mmu-mir-3960 mmu-mir-12197 mmu-mir-5136 mmu-mir-6969 mmu-mir-3086 mmu-mir-5620 mmu-mir-26b mmu-mir-6396 mmu-mir-6999 mmu-mir-101c mmu-mir-5627 mmu-mir-12206 mmu-mir-21a mmu-mir-34a mmu-mir-1956 mmu-mir-7671 mmu-mir-5113 mmu-mir-8120 mmu-mir-8115 mmu-mir-12192
mmu-mir-25 mmu-mir-138-2 mmu-mir-21c mmu-mir-10a mmu-mir-3083b mmu-mir-1945 mmu-mir-5103 mmu-mir-6934 mmu-mir-7650 mmu-mir-203b mmu-mir-32 mmu-mir-12191 mmu-mir-8111 mmu-mir-7073 mmu-mir-6372 mmu-mir-6996 mmu-mir-1962 mmu-mir-12202 mmu-mir-1903 mmu-mir-12185 mmu-mir-126a mmu-mir-1946b mmu-mir-5112 mmu-mir-1931 mmu-let-7i
mmu-mir-466j mmu-mir-8099-1 mmu-mir-5106 mmu-mir-7688 mmu-mir-7011

Level 2: binding at a promoter supported by high-throughput data (245):
mmu-let-7a-1 mmu-let-7d mmu-let-7f-1 mmu-let-7f-2 mmu-mir-103-1 mmu-mir-1190 mmu-mir-1191a mmu-mir-1199 mmu-mir-1249 mmu-mir-128-1 mmu-mir-1291 mmu-mir-140 mmu-mir-146a mmu-mir-148a mmu-mir-148b mmu-mir-151 mmu-mir-15a mmu-mir-15b mmu-mir-16-1 mmu-mir-16-2 mmu-mir-1839 mmu-mir-1843b mmu-mir-186 mmu-mir-188 mmu-mir-1892
mmu-mir-1893 mmu-mir-1894 mmu-mir-1898 mmu-mir-1929 mmu-mir-1938 mmu-mir-1943 mmu-mir-1949 mmu-mir-1951 mmu-mir-1957a mmu-mir-1958 mmu-mir-1964 mmu-mir-1967 mmu-mir-1968 mmu-mir-1982 mmu-mir-199a-1 mmu-mir-1b mmu-mir-203 mmu-mir-210 mmu-mir-2139 mmu-mir-219b mmu-mir-29b-2 mmu-mir-29c mmu-mir-3057 mmu-mir-3060 mmu-mir-3061
mmu-mir-3064 mmu-mir-3068 mmu-mir-3069 mmu-mir-3077 mmu-mir-3082 mmu-mir-3084-1 mmu-mir-3084-2 mmu-mir-3091 mmu-mir-3094 mmu-mir-3097 mmu-mir-3098 mmu-mir-30d mmu-mir-3103 mmu-mir-3112 mmu-mir-3113 mmu-mir-320 mmu-mir-324 mmu-mir-33 mmu-mir-339 mmu-mir-340 mmu-mir-343 mmu-mir-3474 mmu-mir-3535 mmu-mir-3569 mmu-mir-3572
mmu-mir-361 mmu-mir-362 mmu-mir-491 mmu-mir-500 mmu-mir-501 mmu-mir-5098 mmu-mir-5100 mmu-mir-5121 mmu-mir-5122 mmu-mir-5124a mmu-mir-5125 mmu-mir-5128 mmu-mir-5131 mmu-mir-5133 mmu-mir-532 mmu-mir-5616 mmu-mir-5618 mmu-mir-5619 mmu-mir-5622 mmu-mir-5623 mmu-mir-5624 mmu-mir-5625 mmu-mir-6345 mmu-mir-6371 mmu-mir-6407
mmu-mir-6418 mmu-mir-6539 mmu-mir-6541 mmu-mir-664 mmu-mir-671 mmu-mir-6769b mmu-mir-686 mmu-mir-687 mmu-mir-6897 mmu-mir-6898 mmu-mir-6899 mmu-mir-6900 mmu-mir-6902 mmu-mir-6904 mmu-mir-6905 mmu-mir-6907 mmu-mir-6908 mmu-mir-6909 mmu-mir-6910 mmu-mir-6911 mmu-mir-6912 mmu-mir-6913 mmu-mir-6916 mmu-mir-692-1 mmu-mir-6920
mmu-mir-6921 mmu-mir-6922 mmu-mir-6925 mmu-mir-693 mmu-mir-6937 mmu-mir-6938 mmu-mir-6940 mmu-mir-6943 mmu-mir-6946 mmu-mir-6947 mmu-mir-6948 mmu-mir-6951 mmu-mir-6952 mmu-mir-6953 mmu-mir-6954 mmu-mir-6955 mmu-mir-6956 mmu-mir-6958 mmu-mir-6959 mmu-mir-6960 mmu-mir-6962 mmu-mir-6966 mmu-mir-6967-1 mmu-mir-6967-2 mmu-mir-6968
mmu-mir-697 mmu-mir-6970 mmu-mir-6971 mmu-mir-6972 mmu-mir-6975 mmu-mir-6976 mmu-mir-6977 mmu-mir-6985 mmu-mir-6986 mmu-mir-6987 mmu-mir-6988 mmu-mir-6990 mmu-mir-6994 mmu-mir-6997 mmu-mir-6998 mmu-mir-700 mmu-mir-7003 mmu-mir-7008 mmu-mir-7009 mmu-mir-7015 mmu-mir-7016 mmu-mir-7017 mmu-mir-7019 mmu-mir-702 mmu-mir-7021
mmu-mir-7024 mmu-mir-7026 mmu-mir-7028 mmu-mir-7031 mmu-mir-7033 mmu-mir-7034 mmu-mir-7036a mmu-mir-7036b mmu-mir-7037 mmu-mir-7038 mmu-mir-7042 mmu-mir-7046 mmu-mir-7048 mmu-mir-7052 mmu-mir-7053 mmu-mir-7054 mmu-mir-7059 mmu-mir-706 mmu-mir-7060 mmu-mir-7061 mmu-mir-7063 mmu-mir-7064 mmu-mir-7065 mmu-mir-7067 mmu-mir-7068
mmu-mir-7069 mmu-mir-707 mmu-mir-7071 mmu-mir-7075 mmu-mir-7081 mmu-mir-7082 mmu-mir-7084 mmu-mir-7089 mmu-mir-709 mmu-mir-7090 mmu-mir-7092 mmu-mir-7115 mmu-mir-7116 mmu-mir-719 mmu-mir-7219 mmu-mir-7225 mmu-mir-7237 mmu-mir-7578 mmu-mir-761 mmu-mir-7647 mmu-mir-7653 mmu-mir-7655 mmu-mir-7661 mmu-mir-7663 mmu-mir-7669
mmu-mir-7670 mmu-mir-7674 mmu-mir-7675 mmu-mir-7678 mmu-mir-7682 mmu-mir-7a-1 mmu-mir-8093 mmu-mir-8094 mmu-mir-8098 mmu-mir-8101 mmu-mir-8102 mmu-mir-8104 mmu-mir-8106 mmu-mir-8107 mmu-mir-8114 mmu-mir-8118 mmu-mir-872 mmu-mir-877 mmu-mir-9769 mmu-mir-98

Transcription factor: Tfe3 (transcription factor E3)
